Organism: Homo sapiens
Source: Gene Ontology annotations (part 1 of 2)
Aspect: cellular component
Further genes annotated only to more specific terms: 456
Evidence codes: EXP inferred from experiment; HDA high-throughput direct assay; IBA biological aspect of ancestor; IC inferred by curator; IDA direct assay; IEA electronic annotation; IMP mutant phenotype; IPI physical interaction; ISS sequence or structural similarity; NAS non-traceable author statement; TAS traceable author statement

Genes annotated directly (499):
- ABCB6: located in, IDA; IDA PMID:18279659; IDA PMID:21199866; IDA PMID:22226084
- ABCG1: located in, IDA; HDA PMID:16780588
- ABO: is active in, IBA | located in, IDA PMID:31172184
- ACER2: located in, IDA PMID:16940153
- ACHE: located in, IDA PMID:15454088
- ACO1: located in, IDA PMID:16144863
- ACSL3: located in, IDA PMID:20605918
- ACTL7A: colocalizes with, ISS; IEA | located in, ISS; IEA
- ADAM10: located in, IDA PMID:12475894
- ADRB2: located in, IDA PMID:27481942; IEA
- AGBL4: located in, IDA PMID:23085998; IEA
- AKAP9: located in, IDA; IDA PMID:12163479; EXP PMID:15047863; EXP PMID:19242490; 3 more
- ANGEL1: located in, EXP PMID:23814182; IEA
- ANK3: located in, TAS PMID:8666667; IEA
- AOC3: is active in, IBA | part of, IDA PMID:23474851
- AP1G1: located in, IDA; EXP PMID:12773381; IDA PMID:9733768; IEA
- AP1G2 (adaptor related protein complex 1 subunit gamma 2): located in, TAS PMID:9762922; IEA
- AP3B1: located in, TAS PMID:9151686; IEA
- AP3D1: located in, TAS PMID:9151686; IEA
- APBB2: located in, IDA PMID:14527950; IEA
- APC2: located in, IDA PMID:11691822; IEA
- APH1A: located in, IDA PMID:15274632
- APOE: located in, IDA PMID:25122793
- APP: is active in, IBA | located in, IDA; IDA PMID:14527950; IDA PMID:20427278; ISS; 1 more
- ARAP1: located in, IDA PMID:11804590; IDA PMID:18939958; IEA
- ARF4: located in, EXP PMID:25673879; IEA
- ARF5: located in, EXP PMID:17555535; IEA
- ARF6: is active in, IDA PMID:37461827 | located in, IEA
- ARFGEF1: located in, IDA; EXP PMID:12571360; IEA
- ARFIP1: located in, IDA; EXP PMID:22981988; EXP PMID:9038142; IEA
- ARFIP2: located in, IDA; EXP PMID:22981988; IEA
- ARFRP1: is active in, IBA | located in, IDA; IDA PMID:19224922; IEA
- ARHGAP21: is active in, IBA | located in, IDA PMID:20525016
- ARHGEF2: located in, EXP PMID:15827085; IEA
- ARL1 (ARF like GTPase 1): is active in, IBA | located in, IDA; IDA PMID:19224922; IEA
- ARL3: located in, IDA PMID:16525022
- ARSL: located in, IDA; IDA PMID:9497243
- ASAH2: located in, IDA PMID:30154232
- ASAP1: located in, IDA; EXP PMID:25673879; IEA
- ATF6: located in, IDA; IDA (existence overlaps response to endoplasmic reticulum stress) PMID:16236796
- ATF6B: located in, TAS PMID:22013210
- ATG9A: located in, IDA PMID:34432599; IEA
- ATP1A3: located in, IDA PMID:15260953
- ATP2C1: located in, IDA; IDA PMID:11741891; IDA PMID:12707275; IEA
- ATP7A: located in, IDA; IDA PMID:9467005; IEA
- ATP8A1: located in, IDA PMID:20947505; EXP PMID:21914794; IEA
- ATP8A2: located in, IDA PMID:20947505; IEA
- ATP8B1: located in, IDA PMID:20947505; EXP PMID:20961850; IEA
- ATP8B2: located in, IDA PMID:20947505
- ATP8B4: located in, IDA PMID:20947505; IEA
- ATP9A (ATPase phospholipid transporting 9A): located in, NAS PMID:30213940; IEA
- ATXN2: located in, IDA PMID:12812977; IDA PMID:17097639
- AVPR1B: located in, IDA PMID:15528211
- AVPR2: located in, TAS PMID:10880054
- B3GALT5: located in, HDA PMID:16780588
- B3GALT6: is active in, IEA | located in, IMP PMID:29443383
- B3GAT3: located in, IDA PMID:21763480; IEA
- B4GALT1: is active in, IBA | located in, IDA; IDA PMID:10900002; IDA PMID:7744867; IEA
- B4GALT3: is active in, IDA PMID:33477664; IBA | located in, IDA
- B4GALT7: is active in, IBA | located in, IDA PMID:10506123; IDA PMID:34533190
- B4GAT1: is active in, IBA | located in, IMP PMID:23359570; IDA PMID:25279699
- BACE1: located in, IDA PMID:10531052; IDA PMID:11466313; IDA PMID:12586838; IEA
- BACE2: located in, IDA PMID:11423558; IEA
- BET1L: located in, IDA; IDA PMID:15215310; IEA
- BICD1: colocalizes with, IDA (part of perinuclear region of cytoplasm) PMID:17139249 | is active in, IBA | located in, IDA PMID:17562788; IEA
- BICD2: is active in, IBA | located in, IDA; EXP PMID:23664116; EXP PMID:23664119; IEA
- BIRC7: located in, IDA PMID:17294084; IEA
- BOK (BCL2 family apoptosis regulator BOK): located in, IDA PMID:27505430; IEA
- BPNT2: located in, IDA; IDA PMID:18695242; IEA
- CA4: located in, IDA PMID:17409381
- CABP1: located in, EXP PMID:14570872; EXP PMID:14685260; IEA
- CABP2 (calcium binding protein 2): located in, IDA PMID:19338761; IEA
- CALU: located in, IDA PMID:10222138; TAS PMID:9218460; IEA
- CAMKMT: located in, EXP PMID:23285036; IEA
- CAMSAP2: colocalizes with, IDA PMID:27666745 | located in, IDA; IEA
- CAPN2: located in, IDA PMID:14559243
- CAV2: is active in, IBA | located in, ISS
- CBL: located in, IDA PMID:29237719; IEA
- CCDC170: is active in, IBA | located in, IDA; IDA PMID:28687497; IEA
- CCDC88A: located in, IDA PMID:15882442
- CD14: located in, IDA PMID:16880211; IEA
- CD33: located in, IDA PMID:21278227
- CD36: located in, IDA; IDA PMID:16880211; IEA
- CDK5RAP2: located in, IDA PMID:20466722; IEA
- CEP57 (centrosomal protein 57): located in, IDA PMID:10942595
- CEP83: is active in, IBA | located in, IDA PMID:23530209
- CERKL: located in, IDA PMID:19158957; IEA
- CERT1: is active in, IBA | located in, IDA; EXP PMID:16895911; IDA PMID:18184806; IDA PMID:29858488; 1 more
- CHPF2: is active in, IDA PMID:18316376; IBA; IEA | located in, IEA
- CHST10: located in, TAS PMID:9478973; IEA
- CHST5: located in, IDA PMID:12855678
- CHST6: located in, TAS PMID:11181564
- CIDEB: is active in, IEA | located in, ISS; IEA
- CLASP1: located in, IDA PMID:15631994; IEA
- CLASP2: located in, IDA; IDA PMID:11290329; IEA
- CLCN3: is active in, IBA | located in, IDA PMID:12471024
- CLEC16A: is active in, IBA | located in, IDA (existence overlaps cellular response to starvation) PMID:28223137
- CLEC18A: located in, TAS PMID:26170455; IEA
- CLEC18B: located in, TAS PMID:26170455; IEA
- CLEC18C: located in, TAS PMID:26170455; IEA
- CLIC5 (CLIC family member 5): located in, EXP PMID:12163479; IDA PMID:12163479; IEA
- CLINT1: located in, IDA PMID:10942595
- CLN3: is active in, IBA | located in, IDA PMID:10332042; IDA PMID:15240864; IMP PMID:23840424; IEA
- CLN5: located in, IDA PMID:12134079
- CNTNAP2: located in, IDA PMID:19166515
- COG1: is active in, IBA | located in, IDA PMID:11980916
- COG3: located in, IDA; IDA PMID:11980916
- COG5: located in, IDA; IDA PMID:11980916; IDA PMID:9792665
- COG7: located in, IDA; IDA PMID:11980916
- COPB1: located in, IDA; IDA PMID:7573041; IEA
- CPE: located in, IDA PMID:19166515
- CPQ: located in, IDA; ISS; IEA
- CREB3: located in, EXP PMID:10623756; IMP PMID:10623756; IEA
- CREB3L4: located in, IDA (existence overlaps response to endoplasmic reticulum stress) PMID:16236796
- CSNK1D: located in, IDA PMID:10826492; IEA
- CSPG5: located in, IDA PMID:12885772
- CST3: located in, IDA; IDA PMID:15212960
- CST7: is active in, IBA | located in, IDA PMID:18256700; IDA (part of monocyte) PMID:22365146; IEA
- CTLA4: located in, IDA PMID:15814706
- CUL3: is active in, IDA PMID:24145166 | located in, EXP PMID:10500095; IEA
- CUL7: is active in, IBA | located in, IDA (part of cerebellar granule cell) PMID:21572988; IEA
- DAOA: located in, IDA PMID:12364586; EXP PMID:18544534; IEA
- DBI: located in, IDA PMID:17953517; EXP PMID:21698759; IDA PMID:21698759; IEA
- DENND4B: located in, IDA; IDA PMID:20937701; IEA
- DLG1: located in, IDA (part of smooth muscle cell) PMID:21615688
- DNM1L: located in, IDA PMID:20688057; EXP PMID:9348079; EXP PMID:9570752; IEA
- DOP1A: located in, IDA PMID:31324769
- DOP1B: located in, NAS PMID:30213940
- DRC4: is active in, IBA | located in, IDA; EXP PMID:16643277; IEA
- DSE: located in, IDA PMID:10679095
- DUSP26: located in, IDA PMID:19043453; IEA
- DYM: is active in, IBA | located in, IDA; IDA PMID:21280149; IEA
- DYNAP (dynactin associated protein): is active in, IBA | located in, IDA PMID:20978158
- DYNC2H1 (dynein cytoplasmic 2 heavy chain 1): located in, IDA PMID:8666668
- DYNC2LI1: located in, EXP PMID:11907264; IEA
- ELMOD1 (ELMO domain containing 1): is active in, IBA; IEA
- ELMOD3: is active in, IBA; IEA
- EMP2: located in, IDA PMID:18400107; ISS; IEA
- ENPP7: located in, IDA PMID:12671034
- EXT1 (exostosin glycosyltransferase 1): is active in, IDA PMID:10679296; IBA; IEA | located in, IDA PMID:10639137; IEA
- EXT2: is active in, IDA PMID:10679296; IBA | located in, IDA; ISS; IEA
- EXTL3: is active in, IBA | located in, IDA PMID:28132690; IEA
- F2R: located in, TAS PMID:7961693
- F2RL1: located in, TAS PMID:8615752
- FAM174B: located in, IDA PMID:29851555; IEA
- FAM177A1: located in, IDA PMID:38767059; IEA
- FAM20A: colocalizes with, IDA PMID:22582013; IBA | located in, EXP PMID:23468644; IEA
- FAM20B: located in, IDA; IDA PMID:19473117; IEA
- FAM20C: located in, IDA; IDA PMID:22582013; IEA
- FBXW8 (F-box and WD repeat domain containing 8): located in, IDA (part of cerebellar granule cell) PMID:21572988; IEA
- FEZ1: located in, IDA PMID:25495476
- FGFR3: located in, IDA PMID:18061161
- FGFR4: located in, IDA PMID:18061161
- FGFRL1: located in, IDA PMID:18061161
- FKRP: located in, IDA; IDA PMID:19900540; IDA PMID:25279699; IDA PMID:29477842
- FKTN: located in, IDA PMID:18808525; IDA PMID:25279699; IDA PMID:29477842; IEA
- FNDC3A: located in, IDA PMID:18218838
- FUT1: is active in, IBA; IEA | located in, TAS PMID:11698403; TAS PMID:2118655
- FUT2: is active in, IBA | located in, TAS PMID:11698403; IDA PMID:30401457
- FUT4: located in, TAS PMID:11698403; IEA
- FUT5: located in, TAS PMID:11698403; IEA
- FUT6: is active in, IBA | located in, IDA; TAS PMID:11698403; IDA PMID:9451035; IEA
- FUT7: located in, IDA; TAS PMID:11698403; IEA
- FUT8: located in, NAS PMID:11698403
- FUT9: located in, TAS PMID:11698403; IEA
- GABARAPL2: located in, ISS; IEA; ISS PMID:11414770
- GAK (cyclin G associated kinase): located in, IDA; IDA PMID:16155256; IEA
- GALNT1: colocalizes with, IDA PMID:12506059
- GALNT2: colocalizes with, IDA PMID:12506059 | is active in, IBA | located in, IDA; IDA PMID:9852147; IEA
- GALNT3 (polypeptide N-acetylgalactosaminyltransferase 3): colocalizes with, IDA PMID:12506059 | is active in, IBA | located in, IDA
- GALNT4: colocalizes with, IDA PMID:12506059
- GALNT6: is active in, IBA | located in, IDA PMID:12506059
- GALT: located in, IDA PMID:20605918
- GARIN4: located in, IDA PMID:26209634; IEA
- GBF1: is active in, IEA | located in, IDA; EXP PMID:31519766; IEA
- GBP1: located in, IDA (existence overlaps cellular response to type II interferon) PMID:17266443
- GBP2: is active in, IDA PMID:31091448 | located in, IDA (existence overlaps cellular response to type II interferon) PMID:17266443
- GBP5: is active in, IDA PMID:26996307; IDA PMID:31091448 | located in, IDA PMID:17266443; IDA PMID:21151871
- GCC2: located in, IDA; IDA PMID:18243103; IEA
- GDNF: located in, IDA PMID:21994944
- GGA1: located in, IDA; TAS PMID:20214818; IEA
- GIGYF2: located in, IDA PMID:20696395
- GIMAP7: located in, IDA; EXP PMID:15474311; IEA
- GKAP1: located in, IEA; ISS
- GKN1: located in, TAS PMID:15221938; IEA
- GLA: located in, IMP PMID:1332979
- GNAQ: located in, EXP PMID:19001095; IEA
- GNPTAB: is active in, IBA | located in, IDA; IDA PMID:21719679; IDA PMID:25505245; IDA PMID:25788519; 1 more
- GNPTG: is active in, IBA | located in, EXP PMID:26108976; IDA PMID:27038293; ISS; IEA
- GOLGA1: is active in, IBA | located in, IDA; IDA PMID:17724343; TAS PMID:9324025; IEA
- GOLGA2: located in, IDA; IDA PMID:15229288; IDA PMID:17724343; IDA PMID:20605918; 2 more
- GOLGA3: located in, IDA; TAS PMID:8315394
- GOLGA4: is active in, IBA | located in, IDA; IDA PMID:15265687; IDA PMID:19224922; IEA
- GOLGA5: located in, IDA; IDA PMID:9915833; IEA
- GOLGB1: located in, IDA; IDA PMID:22572157; IDA PMID:22792322; IEA
- GOLIM4: is active in, IBA | located in, IDA; IDA PMID:9201717
- GOLM1: is active in, IBA | located in, IDA; TAS PMID:10831838; IEA
- GOLPH3: located in, IDA; IEA | part of, IMP PMID:18410729
- GOLPH3L: located in, IDA; IDA PMID:11042173; IEA
- GOPC: is active in, IBA | located in, IDA; IDA PMID:11384996; IDA PMID:23818989; IEA
- GORAB: located in, IDA; EXP PMID:18997784; IEA
- GORASP1: is active in, IBA | located in, IDA; IDA PMID:18045989; IEA
- GORASP2: is active in, IBA | located in, IDA; IDA PMID:28067262; IEA
- GOSR1: located in, IDA PMID:15215310; IDA PMID:16081076; IDA PMID:9464276
- GOSR2: is active in, IBA | located in, IDA; IDA PMID:16081076; IEA
- GPER1: is active in, IBA | located in, IDA PMID:15705806; IEA
- GPR108: is active in, IBA | located in, IDA PMID:32280726; IEA
- GPR143: located in, IDA PMID:19717472
- GRN: located in, IDA PMID:28073925; IEA
- HAS1: located in, IDA PMID:25795779; IPI PMID:25795779
- HAS2: located in, IDA PMID:25795779; IPI PMID:25795779; IDA PMID:30394292
- HAS3: located in, IDA PMID:25795779; IPI PMID:25795779; IEA
- HEPACAM2: is active in, IBA | located in, IDA PMID:22864114
- HERC1: located in, TAS PMID:8861955; IEA
- HHAT: located in, IDA PMID:18534984
- HIP1: located in, IDA PMID:11788820
- HLA-A: located in, IDA PMID:20946353
- HLA-B: located in, IDA PMID:20946353
- HLA-C: located in, IDA PMID:20946353
- HOOK3: located in, IDA; EXP PMID:11238449; IEA
- HRAS: located in, IDA PMID:14500341; IEA | part of, IDA PMID:21968647
- HTT: located in, IDA PMID:15837803
- IGF2R: located in, IDA; IDA PMID:18817523
- IL15: located in, TAS PMID:10851076
- INPP5B: located in, EXP PMID:17956944; IEA
- IRGM: located in, IDA PMID:28389568
- KBTBD8: located in, EXP PMID:23578279; IEA
- KCNA5: located in, HDA PMID:16780588
- KCNIP3: located in, EXP PMID:11278424; IEA
- KCNJ6 (potassium inwardly rectifying channel subfamily J member 6): located in, HDA PMID:16780588
- KDR (kinase insert domain receptor): located in, IDA PMID:23262137
- KIF1C: located in, TAS PMID:9685376; IEA
- KLK11: located in, EXP PMID:36689511; IEA
- LAPTM4A: located in, IDA PMID:10942595
- LARGE1: is active in, IDA PMID:15661757; IBA; IEA | located in, IDA PMID:25279699
- LDLR: located in, IDA PMID:17461796; IEA
- LEPROT: located in, IDA PMID:18042720
- LGI1: located in, EXP PMID:17067999; IEA
- LIPG (lipase G, endothelial type): located in, IDA PMID:23918928
- LITAF: located in, IDA; IDA PMID:15064722; IMP PMID:16118794
- LMAN2: located in, IDA; IDA PMID:20477988
- LMAN2L: located in, IDA PMID:12878160
- LMTK2: located in, IDA PMID:12832520
- LRP6: colocalizes with, IDA PMID:16890161
- LRPAP1: located in, IDA PMID:7774585; IEA
- LRRK2: located in, IDA PMID:23395371; ISS; IEA
- LST1: located in, NAS PMID:11478849
- LTAP1 (lipid transport auxiliary protein 1): located in, IDA PMID:31540829; IEA
- LYN: located in, IDA; IDA PMID:15173188; IDA PMID:20605918; IEA
- LYSET: is active in, IEA | located in, IDA PMID:33252156
- LYSMD3: is active in, IBA | located in, IDA PMID:29851555; IEA
- LZTR1: is active in, IBA | located in, IDA PMID:16356934; EXP PMID:30481304; EXP PMID:34626534; IEA
- MACF1: located in, IDA PMID:15265687; IDA PMID:16076900; IEA
- MAN1B1: located in, TAS PMID:22160784
- MAP2K1: located in, TAS PMID:19565474
- MAP2K2: located in, TAS PMID:19565474; IDA (part of smooth muscle cell) PMID:21615688
- MAPK1 (mitogen-activated protein kinase 1): located in, TAS PMID:19565474; IEA
- MAPK15: located in, IDA PMID:24618899; IEA
- MAPK3: located in, TAS PMID:19565474; IEA
- MAPKAP1: located in, IDA PMID:17303383
- MAPRE1: located in, EXP PMID:25217626; IEA
- MINK1 (misshapen like kinase 1): located in, IDA PMID:15469942; IEA
- MLANA: located in, IDA PMID:12191019; IDA PMID:15695812; IEA
- MMD: part of, IDA PMID:21968647
- MOB4: located in, IDA PMID:11251078
- MON2: located in, NAS PMID:30213940; IDA PMID:31324769; IEA
- MPHOSPH9: located in, IDA (existence overlaps mitotic interphase) PMID:8885239
- MPIG6B: located in, EXP PMID:11544253; IEA
- MPL: located in, IDA PMID:25538044; IEA
- MS4A4A: is active in, IBA | located in, IDA (part of macrophage) PMID:31413141
- MTTP: is active in, IBA | located in, IDA PMID:16478722; IEA
- MYDGF: located in, IDA PMID:29954947; IEA
- MYO18A: located in, EXP PMID:19837035; IEA
- MYO6: located in, IDA PMID:16507995; IEA
- MYOC: is active in, IBA | located in, IDA PMID:11053284; IEA
- NAPEPLD: located in, IDA PMID:25684574
- NCS1: located in, EXP PMID:17555535; IEA
- NCSTN: located in, IDA PMID:15274632; IEA
- NDFIP2: is active in, IBA | located in, IDA PMID:12796489
- NECAB3: located in, IDA; EXP PMID:26948053; IEA
- NEDD4: located in, IDA PMID:16118794
- NEDD4L: located in, EXP PMID:26363003; IEA
- NEDD9: located in, EXP PMID:8668148; IEA
- NLGN1: located in, ISS (part of hippocampal neuron)
- NLRP5: located in, IDA; IDA PMID:19192343; IEA
- NMNAT2: is active in, IBA | located in, IDA PMID:16118205; IEA
- NOS3: located in, IDA (part of aortic endothelial cell) PMID:25131610; IEA
- NRAS: part of, IDA PMID:21968647
- NTSR1: located in, TAS PMID:9763490
- NXPE1: located in, IDA PMID:40067145
- OBSL1: located in, IDA (part of cerebellar granule cell) PMID:21572988; IEA
- OPRM1: located in, TAS PMID:9242668
- OPTN: is active in, IBA | located in, EXP PMID:10807909; IDA PMID:15837803; EXP PMID:20085643; EXP PMID:20174559; 3 more
- P3H2: located in, IDA; IDA PMID:15063763; IEA
- PAK4: located in, TAS PMID:9822598
- PALS1: located in, EXP PMID:20861307; EXP PMID:21479189; IEA
- PAQR3: is active in, IBA | located in, IDA PMID:17724343
- PARM1: is active in, IBA | located in, IDA PMID:18027867
- PCSK5: located in, IDA; TAS PMID:8947550; IEA
- PCSK9: located in, IDA PMID:17461796; IEA
- PDCD10: colocalizes with, IDA PMID:22652780 | located in, IDA PMID:20332113
- PDE4DIP: is active in, IBA | located in, IDA; EXP PMID:25217626; IDA PMID:27666745; IEA
- PDE9A: located in, EXP PMID:17090334; IEA
- PI4KB: is active in, IEA | located in, IDA; EXP PMID:22124328; IDA PMID:25365221; IEA
- PICALM: located in, EXP PMID:10436022; IEA
- PKMYT1: located in, IDA; TAS PMID:9001210
- PKN3: located in, TAS PMID:10441506
- PLD1: located in, IDA PMID:14718562
- PLIN3: located in, TAS PMID:9590177
- PLLP: located in, EXP PMID:26002055; IEA
- PLOD3: is active in, IBA | located in, IDA PMID:10934207; IDA PMID:27435297
- PLPP3: located in, IDA; IDA PMID:23591818; IEA
- PLSCR1: located in, IDA PMID:12586838
- PMEL: located in, IDA; IDA PMID:15695812; IEA
- PNKD: located in, EXP PMID:19124534; IEA
- POFUT2: located in, IDA PMID:15233996; IEA
- POFUT3: located in, TAS PMID:11698403; EXP PMID:19088067; IEA
- PPP1R15A: located in, IDA PMID:21518769
- PPT1 (palmitoyl-protein thioesterase 1): located in, IDA; EXP PMID:26731412; IDA PMID:7637805; IEA
- PRAME: located in, EXP PMID:23460923; IEA
- PRCD: located in, IDA PMID:24992209; IEA
- PRKCE: colocalizes with, ISS; IEA
- PRKD1: located in, IEA | part of, IDA PMID:11239398
- PRKN: is active in, IBA | located in, IDA PMID:17097639
- PRMT5: located in, IDA PMID:20421892; IEA
- PROC: located in, EXP PMID:22531345; IDA PMID:25748729; IEA
- PRRC1: located in, EXP PMID:15541471; IEA
- PSEN1: located in, IDA; IDA PMID:15274632; IDA PMID:9246482; IDA PMID:9632714; 1 more
- PSEN2: located in, IDA PMID:15274632
- PSENEN: located in, IDA PMID:15274632
- PSKH1 (protein serine kinase H1): located in, EXP PMID:14644153; IEA
- PTCH1: colocalizes with, IDA PMID:11278759
- PXYLP1: is active in, IBA | located in, IDA PMID:24425863
- QPCTL: located in, IDA; IDA PMID:18486145
- RAB10: is active in, IBA | located in, IDA PMID:23263280; IEA
- RAB11A: is active in, IBA | located in, HDA PMID:16791210; IEA
- RAB1A: is active in, IBA | located in, HDA PMID:16791210; EXP PMID:22939626; IEA
- RAB20: located in, IDA; EXP PMID:16613320; IEA
- RAB29: located in, IDA PMID:22042847; IEA
- RAB2B: is active in, IBA | located in, IDA PMID:26209634; IEA
- RAB33B: is active in, IBA | located in, IDA; IDA PMID:23042644; IEA
- RAB34: located in, IDA PMID:16138900; ISS; IEA
- RAB36: located in, TAS PMID:9920784
- RAB39B: located in, IDA PMID:20159109; IDA (part of neuron) PMID:24006491; EXP PMID:24349490; IEA
- RAB3GAP1: located in, IDA PMID:25495476; IEA
- RAB40A (RAB40A, member RAS oncogene family): colocalizes with, IDA PMID:34469730
- RAB40C: colocalizes with, IDA PMID:34469730
- RAB43: is active in, IBA | located in, EXP PMID:16086013; IDA PMID:17562788; EXP PMID:18664496; IEA
- RAB6A: is active in, IBA | located in, IDA; IDA PMID:11121396; IDA PMID:15229288; IDA PMID:17562788; 3 more
- RAB6B: is active in, IBA | located in, IDA; NAS PMID:10893188
- RAB7B: located in, IDA PMID:20375062; IEA
- RAB8A: colocalizes with, IEA | is active in, IBA | located in, EXP PMID:15837803; IEA
- RABGAP1L: located in, IDA PMID:16923123; IEA
- RABL3: located in, EXP PMID:36052645; IEA
- RAF1: located in, IPI with PAQR3 PMID:17724343
- RAP2A: located in, IDA PMID:35293963; IEA
- RASEF: located in, IDA PMID:38901651; IEA
- RASGRP1: part of, IDA PMID:21968647
- RBX1: is active in, IDA PMID:34065512
- RGS19 (regulator of G protein signaling 19): located in, TAS PMID:9571244
- RHO: located in, IDA PMID:11767049
- RHOBTB3: located in, EXP PMID:19490898; IEA
- RICTOR: is active in, IC PMID:16221682
- RIPOR1: located in, IDA; IDA PMID:27807006; IEA
- RNF115: located in, EXP PMID:35343654; IEA
- RNF144A: is active in, IBA | located in, IDA PMID:10942595
- RPGR: is active in, IBA | located in, IDA; EXP PMID:15772089; ISS; IEA
- RSAD2: located in, EXP PMID:11752458; EXP PMID:16982913; EXP PMID:31921110; IEA
- RTN3: located in, IDA PMID:15286784
- RXYLT1: is active in, IBA | located in, IDA PMID:25279699; IDA PMID:29477842 | part of, IEA
- SACM1L: located in, IDA; IDA PMID:31806350
- SCAP: located in, NAS PMID:11726962; NAS PMID:23564452
- SCYL1: located in, IDA PMID:18556652; IEA
- SCYL3 (SCY1 like pseudokinase 3): located in, IDA; IDA PMID:12651155; IEA
- SEC14L1: colocalizes with, IDA PMID:17092608 | located in, IEA
- SECTM1: located in, TAS PMID:9480746
- SERPINA1: located in, IDA PMID:20477988
- SFTA2: located in, EXP PMID:22768197; IEA
- SGMS2: located in, IDA; IDA PMID:14685263
- SHH: located in, IDA PMID:18534984
- SI: located in, TAS PMID:1717481
- SLC10A7: located in, IDA PMID:29878199
- SLC16A13: located in, IDA; IDA PMID:24390345
- SLC22A13: located in, IDA PMID:19282870
- SLC26A11: located in, IDA PMID:12626430
- SLC2A13: located in, IEA; ISS (part of cytoplasm) PMID:19607714
- SLC30A1: is active in, IBA | located in, IDA PMID:18158319
- SLC30A10: located in, IDA PMID:22706290; IDA PMID:27226609
- SLC30A5 (solute carrier family 30 member 5): is active in, IBA | located in, IDA; IDA PMID:10330022; IDA PMID:17349999; IDA PMID:22529353; 1 more
- SLC30A6: is active in, IBA | located in, IDA; IDA PMID:17349999; IEA
- SLC30A7: is active in, IBA | located in, IDA; IDA PMID:17349999; IEA
- SLC35A1: located in, EXP PMID:23873973; TAS PMID:9644260; IEA
- SLC35A2 (solute carrier family 35 member A2): located in, IDA | part of, IDA PMID:21918738
- SLC35A3: located in, TAS PMID:10393322
- SLC35B2: located in, IDA PMID:12716889; IDA PMID:35325049
- SLC35B4: located in, IDA PMID:29867058
- SLC35D2: is active in, IDA PMID:15082721 | located in, IDA
- SLC35D4: located in, IDA PMID:37890669; IEA
- SLC39A13: located in, IDA PMID:21917916; IEA; ISS PMID:18985159
- SLC50A1: located in, IDA PMID:21107422
- SMO: colocalizes with, IDA PMID:11278759 | is active in, IEA
- SMPD4: located in, IDA PMID:16517606
- SNX17: located in, IDA PMID:10942595
- SORL1: is active in, IBA | located in, IDA PMID:11294867; IDA PMID:16174740; IDA PMID:21385844; IDA PMID:21994944; 1 more
- SORT1: is active in, IBA | located in, IDA; IDA PMID:11331584; IDA PMID:16787399; IDA PMID:18817523
- SPATA16: is active in, IBA | located in, IDA PMID:12529416; IEA
- SPEF2: located in, ISS; IEA | part of, ISS
- SPPL3: located in, EXP PMID:16829952; IEA
- SPRR3 (small proline rich protein 3): located in, IDA (part of vascular associated smooth muscle cell) PMID:19211270
- SREBF1: located in, NAS PMID:23564452
- SREBF2: located in, NAS PMID:23564452
- SRGN: located in, IDA; EXP PMID:11154222; IDA PMID:15136585; IEA
- ST3GAL1: located in, IDA PMID:25605727; IEA
- ST8SIA2: located in, IDA; IDA PMID:11744634; IDA PMID:9852130
- ST8SIA4: located in, IDA; IDA PMID:9852130
- STIP1: located in, TAS PMID:1569099
- STK24: is active in, IBA | located in, TAS PMID:27807006

GO term: Golgi apparatus
A membrane-bound cytoplasmic organelle of the endomembrane system that further processes the core oligosaccharides (e.g. N-glycans) added to proteins in the endoplasmic reticulum and packages them into membrane-bound vesicles. The Golgi apparatus operates at the intersection of the secretory, lysosomal, and endocytic pathways.
Identifier: GO:0005794
Synonyms: Golgi complex
Parent terms: is a intracellular membrane-bounded organelle; part of cytoplasm; part of endomembrane system
Child terms with annotated genes: Golgi membrane (728); GARP complex (5); Golgi lumen (108); cis-Golgi network (85); COG complex (10); COPI vesicle coat (13); clathrin coat of trans-Golgi network vesicle (19); Ric1-Rgp1 guanyl-nucleotide exchange factor complex (2); Golgi-associated vesicle lumen (1); Golgi apparatus subcompartment (408); postsynaptic Golgi apparatus (7); TRAPPII protein complex (12); TRAPPIII protein complex (12)
